# RPL13

Organism: Homo sapiens
Source: miEAA, miRTarBase mature

microRNAs (4):
- hsa-miR-744-5p
- hsa-miR-615-3p
- hsa-miR-26a-5p
- hsa-miR-16-5p
